Organism: Mus musculus (genes given as human orthologs)
Source: Harmonizome dataset Allen Brain Atlas Adult Mouse Brain Tissue Gene Expression Profiles
Set type: tissue
Association: gene-tissue associations by differential expression of gene across tissues
Measurement: gene expression by in situ hybridization

High expression (399):
ZFP92, IRAK4, SPG21, SSBP2, MDP1, WFS1, THBS3, KLK9, MBTD1, KIF23, ZNF473, FGF14, RPS6KA2, ZNF326, DIABLO, KLF14, KLF8, C11orf97, MEAF6, ANKFN1, ARAF, PRPH, SLC22A14, ACSS3, TBC1D13,
LTV1, TCEAL5, SNRNP27, KCNU1, MBLAC2, EFNA1, CD68, ASCC2, PHC1, CHL1, MERTK, CSF3R, CALML4, RGL1, PRKACB, FAM110C, PRR3, PLPPR1, DEFB116, TMEM138, RBSN, ULBP1, CHCT1, TRAF1, BST1,
EPB42, TMPRSS7, OR51I1, STK38, CPA3, HSBP1, EIF2AK3, VPS54, PIF1, GEMIN4, STK26, SMO, OTOF, SLC35E1, TEX10, SVOPL, DKC1, FNDC3A, GCM2, ROR1, PRRX1, RUNX3, FZD10, RDH5, COX18,
TCAF1, NPAT, ANKRD29, OR11H6, QTRT1, EFS, ABCG8, NRAS, UTP4, SLCO2B1, DMC1, EFNB1, NIFK, OVGP1, EXD1, RTP4, SMARCC1, SCML4, LYPD1, WRNIP1, ODAD3, PTPDC1, IKZF3, SCN5A, PNCK,
SLC75A1, CZIB, CD2BP2, EPHX2, COL7A1, KIF11, C11orf96, BLNK, RRS1, GGH, MPST, CEP70, SERPINA6, RIOK3, GAL3ST1, CPS1, BNC1, KCTD18, FBXL20, SLC30A7, GABRA2, TMEM237, CFAP45, MCAT, CDK11A,
TGM6, GAS2L3, CD28, TAF5L, PCDH19, XPO7, ELK3, BCORL1, SPATA32, MPHOSPH6, LTN1, ZNF830, GPR83, ACY3, PRR15, CRYZL1, OR7C2, ARHGAP19, RABGAP1L, SLK, TEKT4, SSR3, CEP55, F5, FLOT1,
NCF1, ARID4A, MBD1, NAT14, LIMD2, NPL, USP42, SFRP5, HDAC2, IFT38, TRIM35, KICS2, PGBD1, RSPH4A, BBOF1, SHPK, HEPH, PTBP3, ACAA2, CDC37, LPCAT3, SDCCAG8, SLC25A26, F13A1, GSTZ1,
LOC101928761, ARMH1, GPR171, HGF, RHBDD1, ZNF667, FXYD1, FBXO46, SFTPA1, TLR1, SOX8, PITX1, ABCB10, TMEM221, LCMT1, RNASE6, GRIA1, SPINK8, CFAP65, TXNDC9, CRACR2A, ZNF280B, AVEN, CFAP276, NAGK,
TRUB1, EXOC7, PPP1R1B, MMRN1, C9orf78, SLC5A3, FOLR1, MAP2, OR2T8, MEGF6, HEMK1, CCDC181, TMC3, SLC22A24, FOXO1, CHCHD6, PSD, VCAM1, WFDC2, LMO7, NPC2, MXD4, DDX27, USP22, URB1,
L2HGDH, ADGRA2, SBF2, P2RX7, CATSPERB, TECTA, ACAD10, MROH7, IST1, BCAP29, ANKZF1, NXPH2, STRA8, ADGRB3, GDF6, PLA2G5, FMO5, SEH1L, GMIP, DLX6, TRIQK, TMED7, ILF2, SOAT1, SMARCD3,
CCND1, GNA14, UBTF, TRIM42, MEMO1, POLR2K, RNASET2, RPRD1A, SULF1, MZB1, OAF, SLC4A5, MEI1, INS, CAMK1G, SIGLEC10, ONECUT2, RXRG, LRPAP1, HOOK1, SRA1, GPS2, ACVR2A, LAG3, MOB1B,
OXLD1, NFYB, PRLR, MAP2K1, HDAC4, ZNF474, SF3B5, BCLAF1, DRD2, DOCK10, PPP1R9A, CCDC154, ABCA8, SPG11, ZNF560, FBXO6, MFGE8, H1-8, ZDHHC17, LNX2, ELAPOR1, SLC36A3, LANCL2, TUT7, CPNE5,
CDO1, CCDC63, TOMM70, ADD2, ADORA2A, EMX2, CYP3A5, TP53I11, MINDY4, STAG2, TAS1R2, NXPH3, SLC2A10, UPF3A, ABCE1, C8G, PLA2G4D, GTF2A1, RDH10, RPL31, DZIP1L, H2BC7, RBM44, CD6, ALKBH1,
C3, SELPLG, EIF4EBP2, DRP2, KPTN, GUCA2A, CROCC, GLMP, NSG2, PIGA, TWF2, TAC3, DPY19L3, OR14J1, LIMD1, MACROD2, SLC15A1, OTULINL, ARHGEF7, PTPN6, MCOLN2, RPS6KA5, SPATA13, MALT1, PCNA,
SLC30A2, BMP2, P2RY12, WDR86, CPNE2, FGA, FGF17, ERLEC1, SNAI2, CAB39L, NXNL1, NDEL1, CRTAM, ING4, TMEM72, ZC3H7B, RETREG3, ANKLE2, FUBP1, FCGR1A, DAZ2, ANKRA2, GRID1, RPL21, CCDC178,
RYBP, LBR, OXTR, NUDCD3, CPNE7, ARHGAP1, APOM, TTR, ACADSB, C1orf115, FAAP20, AMELY, PBXIP1, PENK, IRF4, XRCC6, OCA2, ADRA2C, TPM3, ARFIP1, LRRC41, CCDC187, TBX19, RAB24

Low expression (527):
UBQLNL, SLAIN2, SALL4, B3GNT5, NT5C1A, TRMT10A, ERMP1, MKRN3, HAO1, CYB5D1, VWDE, MYH13, DDX11, ELMOD2, KLF15, TSTD2, DCUN1D4, TTN, GHDC, MMP3, CASP9, ZC4H2, NCF4, INSL6, CDX4,
C1orf52, OR10Q1, D2HGDH, SOX15, HUS1, IL15RA, KRTCAP3, TMEM89, LDLRAD3, IBSP, POU2F3, PLA2R1, ZBTB25, IL4I1, IGHMBP2, SFTPC, FAM78B, LAMTOR3, UBASH3A, SPICE1, LRP2BP, EIF2S2, INCENP, TPD52L3, FCRLA,
OR10V1, LOC102723899, MYC, MCC, ATRX, SRPRB, ADAD2, RBM48, SERPINB2, OXA1L, IFT43, DMBX1, CHTF18, P2RY10, COX7B, TTF2, LCTL, SAMD10, HHAT, TVP23A, SH2D1A, RAB33A, LRIG3, PPP1R14D, TEKTL1,
ANXA4, USP39, IRX4, DECR1, GPC2, TIMM10, UBXN2A, RNF144A, HOXA10, SIAH1, RIOK1, ANKLE1, LATS1, SH2D4A, EMP3, MAB21L2, PAK4, TOMM40L, IRF7, CD14, TSLIG2, PM20D2, LMOD2, INVS, GGCT,
TMEM169, NOS2, SOWAHB, UAP1, OR52L1, ACTL7B, INAVA, UTF1, ATXN7, TRIM68, EPGN, BRF2, OGFOD2, SFN, GTPBP8, RAB38, DUSP3, EPYC, PEX13, PIK3CB, HIVEP1, CCDC28B, UBE2E2, WDR25, RAD17,
CNTN6, NUBP2, TPGS1, NAPSA, LRRC3C, CRBN, S100A4, FOLR2, KDM2B, CCDC120, REG1A, TTLL10, PHF5A, HOXB6, MMP25, PSMF1, CHRNA3, SHCBP1, CDK2AP2, SLC20A2, CDKN2B, GBA1, SMARCD2, ADAMTSL4, RBM27,
NOP9, TEX47, PDCD2L, PGGHG, TUBGCP4, WDHD1, VWCE, ITGA7, TM9SF4, POLDIP2, PRKCA, DTWD2, TCF7L1, CRYGN, RAB39B, B4GALNT2, CLCN7, GPR65, H1-3, RBBP5, DACT1, ACER1, RGMB, RPP30, MUL1,
TRIP6, MYF5, GTSE1, TTLL12, HCAR2, GRHL2, TMF1, SOX6, UFSP2, RINT1, PLSCR5, PSMB10, CCNE2, PRPSAP2, MXD3, IMPDH1, CABP4, CARMIL2, FMO3, KLK3, PIR, ZCCHC17, CRLF2, CCL17, CLOCK,
SLC7A6OS, RASIP1, G6PD, SENP5, ASF1B, MORF4L1, LOC100507656, CTLA4, CDH12, SLC26A3, TMEM106A, VWA5A, ZNF750, PCYOX1L, KNOP1, C11orf52, TESPA1, FAM170B, PCDHA12, CCDC9B, PAX3, TLCD3B, DIP2B, SMC1A, RNF166,
SLC9B2, ERC1, ZNF622, MRGPRX1, C1orf174, CCDC71L, BCL2L14, RAB7B, POLR3G, PTCHD4, RPRD1B, PIGN, STAMBPL1, FUT7, ADPRM, SCRT2, PSEN2, TSN, PDIK1L, TMEM243, IGBP1, INTS4, TMEM127, SNX19, ATPAF2,
ADCY8, BEND5, NECTIN1, BMPR1B, PSMC2, VARS1, SUOX, KCNJ8, PUS7L, ZBTB7B, PSMG3, ABT1, ITGA5, GTF2B, F13B, REG3G, GPR179, EPPIN-WFDC6, PCDHGB1, TBCB, BICD1, OR7A17, PIP4P2, PIK3AP1, SPECC1,
TSHB, TOM1L2, GRID2IP, RARRES1, MOB3B, C6orf120, TNNI3, EPHB3, PRODH2, SCGB3A1, PRR9, TONSL, PELI2, PRDM14, SDAD1, PLEKHD1, LOX, FYB1, FCGR2A, KDM4D, CASP14, NDUFAF8, ITGA2, SHLD1, RTN4IP1,
KIRREL2, PDIA5, BICRA, MGA, HCK, MIER1, HORMAD1, TAS2R4, STYXL1, KRT81, TNNT1, KBTBD12, VCPKMT, CYP4F8, BPIFA1, GLDN, DDIT3, KCNIP1, LPCAT1, DLST, PPP4C, TEDC1, COPE, ATOSB, EPO,
NOXRED1, CST8, GPR141, NME8, FGF23, GIMAP1-GIMAP5, DRAXIN, DDX19A, FAM163A, TKTL1, CYTH4, PFN1, LARP4, SLC23A2, DNTTIP2, PLD5, ELP1, VASH2, SLC37A4, CPSF2, NGRN, SYT13, STIP1, ARHGEF10L, ACSM4,
COXFA4L2, PRRX2, SCFD1, SUFU, NUS1, CHRNA9, TRIM31, FFAR3, ABCB9, PBDC1, DPT, PLEKHM2, NFATC1, SCAPER, EIF3K, LARS2, CARNMT1, ARMCX5, KLHL1, SFRP2, GOLPH3, CTRL, CDC26, DHRS7C, GPR160,
SMC6, ATP7B, HEPACAM2, MAPKAP1, LGSN, SCP2, SPATA3, CHRNE, ABCF2, RGS19, PMP22, SLC8B1, ZC2HC1A, PPP1R21, TRMT11, C9orf72, TOPORS, SLC25A3, PILRA, HACD1, RADX, STK33, LIPI, LIPF, SPRY4,
PTPN14, TMED9, INTS12, SLC38A2, MS4A7, PTPN20, TCF15, SASS6, HPDL, OR52B4, IFNLR1, KIF13A, ARHGEF37, NR4A2, BET1, KATNBL1, SCAND1, PCDHB2, THEMIS, ZNF449, WNT8B, PPEF1, EMC6, ZNF267, AKAP10,
CDR2L, KCNIP4, AIFM1, RUSC1, PCDHA6, NALF1, DNAI2, PROP1, CREG2, PIGH, TAF1D, BEST1, ALG10, TAF9B, NKIRAS2, DNAJC5B, UBE2D1, DGKE, SLC11A2, SCRN2, RPH3A, PTX4, ATG3, KLC4, LRRC20,
ERVFRD-1, ITGAD, DENND4B, RPL3L, TDRD1, CITED1, MISO1, EOMES, ARHGAP12, UROD, STX6, DLX5, SCNM1, ZNF263, ASCC1, EMC8, SLC35E2B, PLA2G10, SLC6A14, ADAT2, FAM221B, SNAP91, NUDCD2, NDUFV1, KLF3,
PTGER1, THAP1, MPZL2, POP7, TPRA1, CA5A, UTP3, DDX21, HOXD9, EIF4A3, TIMP1, ZYX, PHOSPHO1, RIPOR3, GSTCD, GPATCH11, DUSP7, CXXC5, RAC3, OCIAD1, LPAR6, LGI3, UBA3, RAD51B, KCNA2,
YTHDF2, TRIP11, PPP1R3F, FIG4, C10orf88, KLC2, SGCA, PSMG2, PATL2, ZFAND2A, RBPJ, SIRT1, TM2D2, BABAM1, GID4, BCL6B, LRIF1, SPOPL, PLCB4, OLFM1, PLEKHM3, CES3, UFC1, N4BP3, MCM5,
SLC61A1, UNC13C

Set: intermediate stratum of AStr
